GO term: regulation of lymphocyte activation
Species: Xenopus laevis
Database: Gene Ontology annotations
Description: Any process that modulates the frequency, rate or extent of lymphocyte activation.
Identifier: GO:0051249
Parent terms: is a regulation of leukocyte activation
Regulates: regulates lymphocyte activation
Child terms with annotated genes: regulation of lymphocyte differentiation (11); regulation of lymphocyte proliferation (4); regulation of T cell activation (28); regulation of B cell activation (8); negative regulation of lymphocyte activation (5); positive regulation of lymphocyte activation (15)
Aspect: biological process
Evidence codes: IEA electronic annotation

Genes annotated directly (2):
- axl.L (AXL receptor tyrosine kinase L homeolog): acts upstream of or within, IEA
- axl.S (AXL receptor tyrosine kinase S homeolog): acts upstream of or within, IEA

Further genes annotated to more specific terms (36):
vtcn1.2.L brd4.L brd4.S pag1.S icoslg.S btn2a2.L bcl6.L cd28.S hsph1.S klhl25.L pdcd1l2l.L sh3rf1.S vtcn1.L pdcd1lg2.L kmt5c.L zfp36l2.L hmces.L cblb.L kmt5b.L btn2a2.S sox12.S pdcd1lg1.L cblb.S vsig4.L tp53bp1.L
foxo3.L pag1.L hsph1.L ambra1.S bcl6.S cd28.L kmt5b.S cd86.S zfp36l2.S cd274.L slc15a4.L
